Pathway: Ramipril Metabolism Pathway
Species: Mus musculus
Database: SMPDB, Enrichment Map gene sets
Identifier: SMP0000597
Note: members projected from human orthologs

Genes (1):
Ace
